Epinephelus coioides: curated Gene Ontology annotations
Source: UniProt-GOA
Evidence codes: IDA direct assay; IEP expression pattern; IPI physical interaction; ISS sequence or structural similarity

cytoplasm (cellular component, GO:0005737)
- T1SH39 (Thioredoxin domain-containing protein 17): located in, ISS
- hsp90 (Histidine kinase/HSP90-like ATPase domain-containing protein): located in, ISS (part of liver)
- rpl15 (Large ribosomal subunit protein eL15): located in, ISS
- rpl41 (Small ribosomal subunit protein eS32): located in, ISS

cytoskeleton (cellular component, GO:0005856)
- Q6R5N6 (Beta actin): located in, ISS

cytosol (cellular component, GO:0005829)
- T1SH39: located in, ISS

dense body (cellular component, GO:0097433)
- Q6R5N6: located in, ISS

endoplasmic reticulum lumen (cellular component, GO:0005788)
- Txndc12 (Thioredoxin domain-containing protein 12): located in, ISS

endosome membrane (cellular component, GO:0010008)
- rab7 (Ras-related protein rab7): located in, ISS

extracellular region (cellular component, GO:0005576)
- gdf-8 (Growth/differentiation factor 8): located in, IDA PMID:20483295

focal adhesion (cellular component, GO:0005925)
- Q6R5N6: located in, ISS

late endosome (cellular component, GO:0005770)
- rab7: located in, ISS

late endosome membrane (cellular component, GO:0031902)
- rab7: located in, ISS

lysosomal membrane (cellular component, GO:0005765)
- rab7: located in, IDA PMID:24161772

nucleus (cellular component, GO:0005634)
- hsp90: located in, ISS (part of liver)

plasma membrane (cellular component, GO:0005886)
- Q6R5N6: located in, ISS

defense response to virus (biological process, GO:0051607)
- Txndc12: involved in, IEP PMID:22789714

early endosome to late endosome transport (biological process, GO:0045022)
- rab7: involved in, ISS

endosome to lysosome transport (biological process, GO:0008333)
- rab7: involved in, ISS

negative regulation of skeletal muscle tissue growth (biological process, GO:0048632)
- gdf-8: involved in, ISS

positive regulation of protein catabolic process (biological process, GO:0045732)
- rab7: involved in, ISS

positive regulation of viral process (biological process, GO:0048524)
- rab7: involved in, ISS

protein targeting to lysosome (biological process, GO:0006622)
- rab7: involved in, ISS

response to estrogen (biological process, GO:0043627)
- hsp90: involved in, ISS (occurs in liver)

transforming growth factor beta receptor signaling pathway (biological process, GO:0007179)
- gdf-8: involved in, ISS

GTPase activity (molecular function, GO:0003924)
- rab7: enables, ISS

calcium ion binding (molecular function, GO:0005509)
- D6PVT0 (Troponin C, slow skeletal and cardiac muscles): enables, ISS

electron transfer activity (molecular function, GO:0009055)
- Txndc12: enables, IDA PMID:22789714

protein binding (molecular function, GO:0005515)
- F6KMR2 (Peptidase C1A papain C-terminal domain-containing protein): enables, IPI with UniProtKB:A0AAQ3H3W4 PMID:28045121; enables, IPI with UniProtKB:A0AAQ3H573 PMID:28045121

protein homodimerization activity (molecular function, GO:0042803)
- gdf-8: enables, ISS

protein-disulfide reductase (glutathione) activity (molecular function, GO:0019153)
- Txndc12: enables, IDA PMID:22789714

protein-disulfide reductase [NAD(P)H] activity (molecular function, GO:0047134)
- T1SH39: enables, IDA PMID:23994424
